cytochrome complex
Homo sapiens, Harmonizome dataset COMPARTMENTS Text-mining Protein Localization Evidence Scores

A protein complex in which at least one of the proteins is a cytochrome, i.e. a heme-containing protein involved in catalysis of redox reactions. (Gene Ontology, GO_0070069)

Set type: cellular component
Association: protein-cellular component associations from automated text-mining of biomedical literature
Measurement: association by text-mining

Genes (296):
SOX21, CLEC3A, CLEC2B, CLEC10A, SLC30A2, KLHL17, CDSN, CYP2B6, ATP5PF, CCDC62, UQCRFS1, BID, FES, YME1L1, UBR5, MEA1, POR, UQCRB, COX20, DECR1, UQCRQ, UQCRC2, COA5, UQCR10, CYB5A,
CS, BCS1L, SURF1, TTC19, IDH2, UQCRC1, LYRM7, CYC1, COX4I2, CRYZ, DHODH, COX4I1, SNPH, SCO1, NDUFA5, CAT, HIF1A, SCO2, TFAM, SOD2, TIMM10, TIMM9, COX10, MIR210, ATP12A,
ATP4A, CAMKMT, MRPL40, ATP5PO, SLC27A1, PREPL, TMEM70, ZDHHC8, MIPEP, SDHB, PPM1B, IMMT, NOC2L, COX15, TAFAZZIN, ATP5F1B, CEBPZ, HESX1, DNAH8, GPR152, ACO2, STOML2, NDUFA1, SLC3A1, BFSP2,
COQ2, COX6B1, PATZ1, SDHC, SLC25A51, PTCD2, PRELID1, COX6A2, NDUFS4, PLCE1, CTU1, COX18, ATP5F1E, COX5B, COQ9, PSMA8, NR1D2, ZNF197, SIM2, PMPCB, PTGS1, MXD3, PPARGC1A, RTN4IP1, ACBD6,
PSMA4, ACTBL2, COX5A, CXXC5, SDHD, COQ6, COQ3, NDUFB4, UQCC3, NDUFS8, COX17, RPS11, COQ5, PRDX5, CLPP, NOTO, HSD17B10, MRPL49, PIGN, CYCS, OGDH, ROMO1, NDUFS3, AFG3L2, PDSS2,
CNTN3, DLST, LRPPRC, MRPS27, SPG7, ACAA2, SAMHD1, PLEKHM3, GPX1, ALDH1L2, PAF1, H2BC10, H2BC6, H2BC8, ARPP21, CASP3, IGLL5, SLC25A1, CYP2E1, COQ8A, RIC8A, JDP2, BTD, MIXL1, PPP1R14A,
TEAD2, MTG1, NDUFS7, RPS18P12, SEPTIN9, GPX5, SIRT3, RPS18, GPX4, RPL14, CDH22, TUBB6, GPD2, NDUFA6, COX7C, TXN, ATP5F1A, MTSS1, FCF1, ALDOC, NDUFS2, ALDOB, RPS8, CDH23, CPLX1,
UQCRH, MTRFR, GATB, UCP3, SDHAF1, BMPR2, TXNDC12, ACADS, PTCD1, PTCD3, GPD1L, HADH, DHX9, ACAA1, ATP5IF1, ALDOA, CYP11B2, ISCU, ATP6V1A, TAMALIN, NQO1, HFE, SLC25A27, PSMA3, PHB2,
FDXR, FBXO44, EGLN1, CPT2, RGMA, SOD1, ACRBP, HMOX1, PON2, SEMA3D, BDH1, DLD, ALDH2, RPL22, ALAS2, ERP29, TIMM23, TRH, NPTX2, PSMA6, RPIA, REV1, PGS1, MFN2, COQ4,
ATP6V1H, MECP2, UCP2, CRABP2, HTRA2, REV3L, NHERF4, GTF3C1, PSMA5, ETFB, PDZD2, STXBP1, NRF1, GLDC, MAPK13, MAP2K3, MTRF1L, OPA1, NUBPL, NDUFA12, NOX4, COX6A1, ALAS1, MFN1, SDHA,
SLC49A4, MBP, LDHA, FETUB, PNPT1, UST, GPR176, MYL11, COXFA4, APEH, IKZF3, INS, ELAC2, MTRF1, SHMT1, CYP26A1, COX6C, HSD17B6, OXA1L, PLOD1, TRPA1, BDNF, PRDX2, HSPB1, PRODH,
VEGFA, PSMA1, COX7A1, HIF3A, TNF, CRHR1, HSPD1, TXNRD2, P2RX2, CELSR3, RPS3, CASP9, SLC2A1, CREB1, OXCT1, CFL1, ATP5MC3, SPX, MT-ATP8, SLC6A7, UBE3A
